Compound: (R)-CR8
Species: Homo sapiens
Database: Probes & Drugs

Targets (19):
- CDK5 (cyclin dependent kinase 5): inhibitor; biochemical pActivity 6.96
- GSK3A (glycogen synthase kinase 3 alpha): biochemical pActivity 4.92
- CCNA2 (cyclin A2): biochemical pActivity 6.84
- CCNB1 (cyclin B1): cellular pActivity 6.1
- CDK1 (cyclin dependent kinase 1): inhibitor; biochemical pActivity 7.39
- CDK2 (cyclin dependent kinase 2): biochemical pActivity 6.84
- CDK7 (cyclin dependent kinase 7): cellular pActivity 5.75
- CDK4 (cyclin dependent kinase 4): cellular pActivity 4.58
- MNAT1 (MNAT1 component of CDK activating kinase): cellular pActivity 5.75
- CCNH (cyclin H): cellular pActivity 5.75
- CCND1 (cyclin D1): cellular pActivity 4.58
- CDK12 (cyclin dependent kinase 12): cellular pActivity 7.8
- CCNT1 (cyclin T1): cellular pActivity 6.57
- GSK3-BETA: biochemical pActivity 4.92
- CDK9 (cyclin dependent kinase 9): cellular pActivity 6.57
- REP: biochemical pActivity 6.08
- CDK5R1 (cyclin dependent kinase 5 regulatory subunit 1): cellular pActivity 6.65
- CCNK (cyclin K): cellular pActivity 7.8
- CCNE1 (cyclin E1): cellular pActivity 7.21
